Organism: Homo sapiens
Source: miEAA, miRWalk GO mature

microRNAs (140):
- hsa-let-7a-5p
- hsa-let-7b-5p
- hsa-let-7c-5p
- hsa-let-7d-5p
- hsa-let-7e-5p
- hsa-let-7f-5p
- hsa-let-7g-5p
- hsa-let-7i-5p
- hsa-miR-1-3p
- hsa-miR-100-5p
- hsa-miR-101-3p
- hsa-miR-101-5p
- hsa-miR-103a-3p
- hsa-miR-106b-3p
- hsa-miR-106b-5p
- hsa-miR-107
- hsa-miR-10a-5p
- hsa-miR-10b-5p
- hsa-miR-122-5p
- hsa-miR-1224-5p
- hsa-miR-1229-3p
- hsa-miR-124-3p
- hsa-miR-125a-5p
- hsa-miR-125b-5p
- hsa-miR-126-3p
- hsa-miR-127-3p
- hsa-miR-128-3p
- hsa-miR-1301-3p
- hsa-miR-130b-3p
- hsa-miR-130b-5p
- hsa-miR-132-3p
- hsa-miR-133a-3p
- hsa-miR-133b
- hsa-miR-137-3p
- hsa-miR-138-5p
- hsa-miR-140-3p
- hsa-miR-143-3p
- hsa-miR-145-5p
- hsa-miR-146a-5p
- hsa-miR-146b-3p
- hsa-miR-146b-5p
- hsa-miR-148b-3p
- hsa-miR-149-5p
- hsa-miR-155-5p
- hsa-miR-16-5p
- hsa-miR-17-3p
- hsa-miR-17-5p
- hsa-miR-181a-5p
- hsa-miR-181c-5p
- hsa-miR-181d-5p
- hsa-miR-182-5p
- hsa-miR-185-5p
- hsa-miR-186-5p
- hsa-miR-18a-3p
- hsa-miR-18a-5p
- hsa-miR-191-5p
- hsa-miR-1915-5p
- hsa-miR-192-5p
- hsa-miR-193b-3p
- hsa-miR-195-5p
- hsa-miR-19b-3p
- hsa-miR-200b-3p
- hsa-miR-200c-3p
- hsa-miR-203a-3p
- hsa-miR-20a-3p
- hsa-miR-20a-5p
- hsa-miR-21-5p
- hsa-miR-215-5p
- hsa-miR-216a-5p
- hsa-miR-217-5p
- hsa-miR-218-5p
- hsa-miR-22-3p
- hsa-miR-221-3p
- hsa-miR-222-3p
- hsa-miR-224-5p
- hsa-miR-23b-3p
- hsa-miR-24-3p
- hsa-miR-26a-5p
- hsa-miR-26b-5p
- hsa-miR-27b-3p
- hsa-miR-29a-3p
- hsa-miR-29b-3p
- hsa-miR-29c-3p
- hsa-miR-30a-5p
- hsa-miR-30b-5p
- hsa-miR-30c-2-3p
- hsa-miR-30c-5p
- hsa-mir-31
- hsa-miR-31-3p
- hsa-miR-31-5p
- hsa-miR-3157-5p
- hsa-miR-32-5p
- hsa-miR-320a-3p
- hsa-miR-320b
- hsa-miR-320c
- hsa-miR-324-3p
- hsa-miR-324-5p
- hsa-miR-328-3p
- hsa-miR-330-3p
- hsa-miR-331-3p
- hsa-miR-335-5p
- hsa-miR-339-5p
- hsa-miR-340-5p
- hsa-miR-342-3p
- hsa-miR-346
- hsa-miR-34a-5p
- hsa-miR-361-5p
- hsa-miR-370-3p
- hsa-miR-374b-5p
- hsa-miR-375-3p
- hsa-miR-378a-5p
- hsa-miR-3934-5p
- hsa-miR-421
- hsa-miR-423-5p
- hsa-miR-425-5p
- hsa-miR-455-3p
- hsa-miR-484
- hsa-miR-584-5p
- hsa-miR-589-3p
- hsa-miR-608
- hsa-miR-615-3p
- hsa-miR-622
- hsa-miR-652-3p
- hsa-miR-7-5p
- hsa-miR-744-5p
- hsa-miR-760
- hsa-miR-766-3p
- hsa-miR-769-5p
- hsa-miR-877-3p
- hsa-miR-9-5p
- hsa-miR-92a-1-5p
- hsa-miR-92a-3p
- hsa-miR-92b-3p
- hsa-miR-93-3p
- hsa-miR-93-5p
- hsa-miR-940
- hsa-miR-941
- hsa-miR-96-5p
- hsa-miR-98-5p
- hsa-miR-99b-3p

microRNA set: GO0030036 actin cytoskeleton organization
